GO term: taurine transmembrane transporter activity
Species: Homo sapiens
Database: Gene Ontology annotations
Description: Enables the transfer of taurine from one side of a membrane to the other. Taurine (2-aminoethanesulfonic acid) is a sulphur-containing amino acid derivative which is important in the metabolism of fats.
Identifier: GO:0005368
Parent terms: is a sulfur compound transmembrane transporter activity
Child terms with annotated genes: taurine:sodium symporter activity (3); ABC-type taurine transporter transporter activity (1)
Aspect: molecular function
Evidence codes: ISS sequence or structural similarity

Genes annotated directly (1):
- SLC16A6 (solute carrier family 16 member 6): enables, ISS

Further genes annotated to more specific terms (4):
- SLC36A1 (solute carrier family 36 member 1)
- SLC6A11 (solute carrier family 6 member 11)
- SLC6A13 (solute carrier family 6 member 13)
- SLC6A6 (solute carrier family 6 member 6)
